Kinase: HIPK1 (homeodomain interacting protein kinase 1)
Organism: Homo sapiens
Source: KEA3, HIPPIE library
Content: binding partners from HIPPIE

Interacting proteins (24):
- A2M (alpha-2-macroglobulin)
- ATP13A2 (ATPase cation transporting 13A2)
- DAXX (death domain associated protein)
- DDX54 (DEAD-box helicase 54)
- FHL3 (four and a half LIM domains 3)
- FOXP3 (forkhead box P3)
- GLUL (glutamate-ammonia ligase)
- HAX1 (HCLS1 associated protein X-1)
- HIPK1 (homeodomain interacting protein kinase 1)
- HOXD4 (homeobox D4)
- IGF1R (insulin like growth factor 1 receptor)
- MDM2 (MDM2 proto-oncogene)
- NEB (nebulin)
- NKX2-5 (NK2 homeobox 5)
- PARK7 (Parkinsonism associated deglycase)
- PKM (pyruvate kinase M1/2)
- PRPF40A (pre-mRNA processing factor 40A)
- RASSF5 (Ras association domain family member 5)
- RUNX1 (RUNX family transcription factor 1)
- SIAH1 (siah E3 ubiquitin protein ligase 1)
- SKIL (SKI like proto-oncogene)
- SNIP1 (Smad nuclear interacting protein 1)
- TP53 (tumor protein p53)
- UBE2I (ubiquitin conjugating enzyme E2 I)
